GOCC_CUL3_RING_UBIQUITIN_LIGASE_COMPLEX
Homo sapiens, MSigDB 2026.2.Hs, GO cellular component

Cul3-RING ubiquitin ligase complex

Exact source: GO:0031463

Members (70):
- ARIH1 (ariadne RBR E3 ubiquitin protein ligase 1)
- ARMC5 (armadillo repeat containing 5)
- CCIN (calicin)
- CUL3 (cullin 3)
- DEPDC5 (DEP domain containing 5, GATOR1 subcomplex subunit)
- ELOB (elongin B)
- ENC1 (ectodermal-neural cortex 1)
- GAN (gigaxonin)
- GLMN (glomulin)
- IPP
- IVNS1ABP (influenza virus NS1A binding protein)
- KBTBD12 (kelch repeat and BTB domain containing 12)
- KBTBD13 (kelch repeat and BTB domain containing 13)
- KBTBD2 (kelch repeat and BTB domain containing 2)
- KBTBD3 (kelch repeat and BTB domain containing 3)
- KBTBD4 (kelch repeat and BTB domain containing 4)
- KBTBD6 (kelch repeat and BTB domain containing 6)
- KBTBD7 (kelch repeat and BTB domain containing 7)
- KBTBD8 (kelch repeat and BTB domain containing 8)
- KCTD10 (potassium channel tetramerization domain containing 10)
- KCTD13 (potassium channel tetramerization domain containing 13)
- KCTD17 (potassium channel tetramerization domain containing 17)
- KCTD2 (potassium channel tetramerization domain containing 2)
- KCTD5 (potassium channel tetramerization domain containing 5)
- KEAP1 (kelch like ECH associated protein 1)
- KLHL1 (kelch like family member 1)
- KLHL10 (kelch like family member 10)
- KLHL11 (kelch like family member 11)
- KLHL12 (kelch like family member 12)
- KLHL13 (kelch like family member 13)
- KLHL14 (kelch like family member 14)
- KLHL15 (kelch like family member 15)
- KLHL17 (kelch like family member 17)
- KLHL18 (kelch like family member 18)
- KLHL2 (kelch like family member 2)
- KLHL20 (kelch like family member 20)
- KLHL21 (kelch like family member 21)
- KLHL22 (kelch like family member 22)
- KLHL23 (kelch like family member 23)
- KLHL24 (kelch like family member 24)
- KLHL25 (kelch like family member 25)
- KLHL26 (kelch like family member 26)
- KLHL28 (kelch like family member 28)
- KLHL29 (kelch like family member 29)
- KLHL3 (kelch like family member 3)
- KLHL30 (kelch like family member 30)
- KLHL31 (kelch like family member 31)
- KLHL32 (kelch like family member 32)
- KLHL34 (kelch like family member 34)
- KLHL35 (kelch like family member 35)
- KLHL36 (kelch like family member 36)
- KLHL38 (kelch like family member 38)
- KLHL4 (kelch like family member 4)
- KLHL40 (kelch like family member 40)
- KLHL41 (kelch like family member 41)
- KLHL42 (kelch like family member 42)
- KLHL5 (kelch like family member 5)
- KLHL6 (kelch like family member 6)
- KLHL7 (kelch like family member 7)
- KLHL8 (kelch like family member 8)
- KLHL9 (kelch like family member 9)
- LZTR1 (leucine zipper like post translational regulator 1)
- PDCD6 (programmed cell death 6)
- PEF1 (penta-EF-hand domain containing 1)
- RBX1 (ring-box 1)
- RHOBTB2 (Rho related BTB domain containing 2)
- SPOP (speckle type BTB/POZ protein)
- SPOPL (speckle type BTB/POZ protein like)
- TNFAIP1 (TNF alpha induced protein 1)
- ZSWIM8 (zinc finger SWIM-type containing 8)
